Organism: Homo sapiens
Source: Probes & Drugs

Targets (4):
- TNNI3K (TNNI3 interacting kinase): biochemical pActivity 7.3
- MAPK14 (mitogen-activated protein kinase 14): biochemical pActivity 6.7
- BRAF (B-Raf proto-oncogene, serine/threonine kinase): biochemical pActivity 6.2
- KDR (kinase insert domain receptor): biochemical pActivity 7.7

Compound: AFG210
